Organism: Homo sapiens
Source: Orphanet rare diseases and associated genes

Associated genes (1):
- TMPRSS15 (transmembrane serine protease 15): disease-causing germline mutation(s), PMID:11719902

Disease: Congenital enteropathy due to enteropeptidase deficiency
Congenital enteropathy due to enteropeptidase deficiency is a rare, genetic, gastroenterological disease characterized by early-onset failure to thrive, edema, hypoproteinemia, diarrhea and fat malabsorption (or steatorrhea) in the presence of very low or absent trypsin activity in duodenal fluid. Celiac disease, or other pancreatic or mucosal disorders, may be associated.
Identifier: ORPHA:168601
Parent terms: is a Congenital intestinal disease due to an enzymatic defect
